Organism: Candida dubliniensis CD36
Source: Gene Ontology annotations
Aspect: molecular function
Evidence codes: IEA electronic annotation

Genes annotated directly (1):
- DNA2 (bifunctional ATP-dependent DNA helicase/ssDNA endodeoxyribonuclease): enables, IEA

GO term: 5' overhang single-stranded DNA endonuclease activity
Catalysis of the hydrolysis of ester linkages within 5' overhang single-stranded deoxyribonucleic acid by creating internal breaks.
Identifier: GO:1990601
Synonyms: 5' overhang single-stranded DNA endodeoxyribonuclease activity
Parent terms: is a single-stranded DNA endonuclease activity
